Organism: Homo sapiens
Source: Gene Ontology annotations
Aspect: biological process
Evidence codes: IBA biological aspect of ancestor; IDA direct assay; IEA electronic annotation

Genes annotated directly (3):
- FZD4 (frizzled class receptor 4): involved in, IDA PMID:15035989; IDA PMID:17955262; IEA
- LRP5 (LDL receptor related protein 5): involved in, IDA PMID:15035989; IDA PMID:17955262; IEA
- NDP (norrin cystine knot growth factor NDP): involved in, IDA PMID:15035989; IDA PMID:17955262; IBA; IEA

GO term: Norrin signaling pathway
The series of molecular signals initiated by binding of the cysteine knot protein Norrin to a Frizzled 4 (Fzd4) family receptor on the surface of the target cell and ending with a change in cell state.
Identifier: GO:0110135
Parent terms: is a cell surface receptor signaling pathway
